Desipramine hydrochloride
Homo sapiens, DSigDB

Evidence: approved drug, ChEMBL activity

Targets (2):
- GLP1R (glucagon like peptide 1 receptor): Potency 3981.1 nM
- KCNH2 (potassium voltage-gated channel subfamily H member 2): Potency 19952.6 nM
